hyperosmotic response
Aspergillus nidulans FGSC A4, Gene Ontology annotations

Any process that results in a change in state or activity of a cell or an organism (in terms of movement, secretion, enzyme production, gene expression, etc.) as a result of detection of, or exposure to, a hyperosmotic environment, i.e. an environment with a higher concentration of solutes than the organism or cell.

Identifier: GO:0006972
Synonyms: HOG response; hypertonic response; response to hypertonicity
Parent terms: is a response to osmotic stress
Child terms with annotated genes: hyperosmotic salinity response (1); cellular hyperosmotic response (9)
Aspect: biological process
Evidence codes: IBA biological aspect of ancestor; IEA electronic annotation

Genes annotated directly (3):
- ANIA_07041 (protein msbA): involved in, IBA
- pbsA: involved in, IEA
- rcoA (protein rcoA): involved in, IEA

Further genes annotated to more specific terms (8):
- sskA (protein sskA)
- gldB (D-arabinose 1-dehydrogenase (NAD(P)(+)) gldB)
- nikA
- sskB (putative MAP kinase kinase kinase SskB)
- srrA
- sakA (mitogen-activated protein kinase hogA)
- ANIA_01545 (protein phosphatase 2A regulatory subunit CDC55)
- mpkC (mitogen-activated protein kinase mpkC)
